Transcription factor: ZNF577 (zinc finger protein 577)
Species: Homo sapiens
Database: ChEA3 tissue library, innate immunity
Content: genes co-expressed with the factor in samples of this tissue

Co-expressed genes (300):
NUDT13 BANF1P2 ZNF155 NUPR2 PRPH2 AC074141.1 RPL30P13 CIR1P3 RP3-418A9.3 CTA-292E10.7 SLC2A7 LRRC34P2 OR52V1P UGT2B10 OR4D1 DUX4L47 SEPTIN7P4 RP11-320J16.1 RP11-162A12.3 OR8G1 IGLV1-62 DUX4L32 GHRHR OR2T34 RP11-402G3.6
RP11-460N20.3 KRT43P AC005189.6 HMGB3P1 CNN2P9 ZNF77 RBPJP7 RP11-529F4.1 RBPJP5 TJP3 SLC5A4 TSHR LSP1P1 KRTAP3-1 RP1-228H13.2 RP11-807C20.2 SPDYE19P RP1-102G20.4 NIFKP1 AC069154.4 UGT2B11 AC007283.4 AC138645.2 RPL21P103 RP13-210D15.8
ETF1P1 IL1RAPL2 RPL23AP51 RBM46 GCNT7 C1QTNF7 OTOG ITPKA RP11-263K19.8 GOLGA6C RP11-460N20.4 OR4A49P NAT9 FAR2P4 RP11-949J7.8 RPSAP37 CATSPERQ AC006026.1 CTA-963H5.5 RPL23AP71 RPL5P15 DYDC2 HNRNPMP1 INTS4 GS1-124K5.10
HCRTR2 ATP6V1E2 AC118758.1 PTMAP3 CACNA2D3 KCNH7 RPL23AP52 RP11-94D20.1 AC133644.3 HNRNPCP8 CCDC157 RCC2P4 EEF1GP4 RPS2P1 SCGB2B2 ZNF649 ZNF143 ZNF93 MCM9 RP11-240B13.2 ANXA9 MRI1 C17orf100 TMEM260 GRK1
SFTA3 RP11-393I2.2 ZFP41 MYL10 CCDC144CP HSPA8P15 ALOXE3 AKR1B10 RP11-475E11.2 GAPDHP39 RP11-368M16.3 PIAS1 PLEKHA3P1 THAP9 PHKG2 AC010412.1 AC022405.1 SLC25A6P2 GJD4 ARFIP2 RP11-288K12.1 PIGH RP11-378J18.10 SPDYE2B RP11-191A15.1
CWF19L1 RP11-335G20.7 RARRES2P1 RP11-76H14.2 SNX29 SPACDR ZNF615 MTFR1L KRT18P59 GOT2P3 BTBD10P1 GNRH1 FAM156A CCNYL2 SLC44A4 RP11-203I2.2 AL590235.1 ATG16L2 VPS35L HSD17B8 RP11-472I20.5 ZSCAN20 KIAA1210 SPDYE7P CTD-2022H16.3
VN1R81P RP11-467J12.4 TMEM187 ASGR2 NICN1 CRY2 TMCO2 AOAH HYAL4 AC079325.6 SPG21 RP13-104F24.3 YWHAQP6 AL355480.3 TACO1 HFM1 DAGLB POLRMTP1 FERP1 MTND5P14 YJU2B AC066615.1 EP400P1 TESK2 HEXIM2
TCAM1P UBE2FP1 RP11-252A24.2 CIDECP1 OXA1L LLFOS-48D6.2 ZNF346 KLKP1 FBXO42 BRICD5 AC023491.2 SDHAP1 GATB ASCC2 AC016734.2 TRAF3IP3 RP11-256K7.1 POLR2J2 CLPS EPHA1 RP11-730A19.5 RP1-130L23.1 FES CPVL RP11-5N19.3
PARVG RPL5P6 CFAP157 WFDC8 TYW2 SHKBP1 RP4-777O23.3 CAPNS2 CORO7 RASSF9 SSH3 RP1-168P16.3 TEFM EIF3D ZNF34 ANKLE1 CNBD1 NDE1P2 PON3 UGT2B15 ATP5PBP1 C3orf62 RP11-346I3.2 DNAJC5G RGL4
PRCP SLC36A2 SYNPR RP11-597G23.1 VCF2 P2RY2 IKBKB PISD IGSF1 TMC2 ITFG2 ZNF836 PHC1P1 SCART1 CLDN19 TAMM41 SPICE1 ZNF35 SPNS3 SMG1P2 FLJ42102 RPL29P7 C11orf21 MRPS31P4 CTB-1048E9.7
SHLD1 FABP2 RPL23AP87 GS1-124K5.12 BLTP3B RNF135 BRDT APOF AL358852.1 ELF5 CYSLTR1 RP11-289K10.1 GLYAT LIPT1 BCL2L15 AL355480.4 HSD17B1 KCTD6 MRRF TEX11 RP11-24M17.5 CD300A GMPR2 RP11-271K11.5 OGG1
TRAPPC12 DPH7 CXXC1 RP11-307O1.1 SPDYE2 CES3 CYLC2 CTD-2651B20.5 HDAC3 ERVFRD-1 AC087650.1 HLA-DMA INPP5B HPS1 SLC61A1 RP11-6L6.2 RP11-366M4.15 CNFN OR2T3 SLC60A2 ASLP1 GLULP5 AC007881.4 ZNF839 MED17
